Cell type: neutrophil, small intestine
Species: Homo sapiens
Database: Human Reference Atlas ASCT+B tables
Located in: Lamina propria/Gut associated lymphoid tissue (GALT)
Organ: small intestine

Protein markers (2):
- FUT4 (fucosyltransferase 4)
- FCGR3B (Fc gamma receptor IIIb)
